positive regulation of toll-like receptor 4 signaling pathway
Macaca mulatta, Gene Ontology annotations

Any process that activates or increases the frequency, rate, or extent of toll-like receptor 4 signaling pathway.

Identifier: GO:0034145
Synonyms: positive regulation of TLR4 signaling pathway; positive regulation of toll-like receptor 4 signalling pathway
Parent terms: is a regulation of toll-like receptor 4 signaling pathway; is a positive regulation of pattern recognition receptor signaling pathway
Regulates: positively regulates toll-like receptor 4 signaling pathway
Aspect: biological process
Evidence codes: IBA biological aspect of ancestor; IEA electronic annotation

Genes annotated directly (1):
- WDFY1 (WD repeat and FYVE domain containing 1): involved in, IBA; IEA

Genes annotated directly: involved in, IEA (11):
- TIRAP (TIR domain containing adaptor protein)
- LYN (LYN proto-oncogene, Src family tyrosine kinase)
- CD36 (CD36 molecule)
- CD14 (CD14 molecule)
- LBP (lipopolysaccharide binding protein)
- LTF (lactotransferrin)
- PTPN22 (protein tyrosine phosphatase non-receptor type 22)
- ZNRF1 (zinc and ring finger 1)
- F2RL1 (F2R like trypsin receptor 1)
- NR1H3 (nuclear receptor subfamily 1 group H member 3)
- IFI35 (interferon induced protein 35)
